DGIdb Drug Targets 2026
Organism: Homo sapiens
Source: Harmonizome
Sets of proteins targeted by drugs by data aggregation

## (+)-4 ENANTIOMER [PMID: 39046805]
Genes: PTPN1

## PF-04457845
Genes: FAAH

## PANCURONIUM
A steroid ester in which a 5alpha-androstane skeleton is C-3alpha- and C-17beta-disubstituted with acetoxy groups and 2beta- and 16beta-disubstituted with 1-methylpiperidinium-1-yl groups. It is a non-depolarizing curare-mimetic muscle relaxant. (Chemical Entities of Biological Interest Ontology, CHEBI_7907)
Genes: CHRNA2, CHRNA1, CHRNA4

## TINIDAZOLE
1H-imidazole substituted at C-1 by a (2-ethylsulfonyl)ethyl group, at C-2 by a methyl group and at C-5 by a nitro group. It is used as an antiprotozoal, antibacterial agent. (Chemical Entities of Biological Interest Ontology, CHEBI_63627)
Genes: NT5E

## (+)-SCH-23390
Genes: DRD2

## PIMAGEDINE HYDROCHLORIDE
Genes: NOS2

## PG01037
Genes: DRD3

## VAPREOTIDE
Genes: SSTR2, SSTR5, SSTR3, TACR1

## GAL-B2-C18
Genes: GALR1, GALR2

## RISEDRONATE SODIUM
Genes: TNFRSF11B, FDPS

## ERGOSTEROL PEROXIDE
Genes: NR1H4

## OXYTETRACYCLINE CALCIUM
Genes: MRPL36, RPSA

## LUTETIUM LU-177 VIPIVOTIDE TETRAXETAN
Genes: FOLH1

## ADENOSINE-3'-5'-BISPHOSPHATE
Genes: P2RY1

## ALOGLIPTIN
A piperidine that is 3-methyl-2,4-dioxo-3,4-dihydropyrimidine carrying additional 2-cyanobenzyl and 3-aminopiperidin-1-yl groups at positions 1 and 2 respectively (the R-enantiomer). Used in the form of its benzoate salt for treatment of type 2 diabetes. (Chemical Entities of Biological Interest Ontology, CHEBI_72323)
Genes: PNPLA3, DPP4, IL6

## VITAMIN B6
Genes: HP, CBS, DDC, VWF, NTRK1, TNF

## OX-40 LIGAND
Genes: TNFRSF4

## TCS 5861528
Genes: TRPA1

## TWEAK
Genes: TNFRSF12A

## COMPOUND 14I [PMID: 37204466]
Genes: SKP2

## PHCCC
Genes: GRM4, GRM1

## ACT-335827
Genes: HCRTR1, HCRTR2

## PARAMETHADIONE
Genes: CACNA1I, CACNA1G, CACNA1H

## SOTRASTAURIN ACETATE
Genes: GNA11, GNAQ, PRKCB, PRKCQ, PRKCA

## L-CYSTEINE SULPHINIC ACID
Genes: EHMT2

## 3-PHENYL-CPP
Genes: CLCNKA, CLCNKB

## TAK-637
Genes: TACR1

## MDX-214
Genes: EGFR

## SR-123781A
Genes: F2, F10

## SCH51866
Genes: PDE7B, PDE1B, PDE1C, PDE1A, PDE9A, PDE5A

